# somatization disorder

Organism: Homo sapiens
Source: Harmonizome dataset DISEASES Text-mining Gene-Disease Association Evidence Scores
Set type: disease
Association: gene-disease associations from automated text-mining of biomedical literature
Measurement: association by text-mining

Genes (24):
DCXR, LIFR, PPP2CA, SIK1, NDUFS3, RNASE2, SCGB1A1, WDFY2, FBL, CRH, PYY, IL6R, FBLL1, TRH, HTR1A, SOCS3, PER2, FLNA, NOS2, NPY, IL1RN, USF2, KNG1, BCHE
